GOBP_DNA_STRAND_RESECTION_INVOLVED_IN_REPLICATION_FORK_PROCESSING
Mus musculus, MSigDB 2026.2.Mm, GO biological process

DNA strand resection involved in replication fork processing

Exact source: GO:0110025

Members (14):
Atm Atr Bard1 Brca1 Cdk1 Dynll1 Exo1 Mre11a Nbn Rad50 Rbbp8 Rnf126 Samhd1 Zfp365
